Disease: Holt-Oram syndrome
Species: Homo sapiens
Database: Alliance of Genome Resources disease annotations
Description: A syndrome characterized by congenital anomalies located in heart and located in upper limb.
Identifier: DOID:0060468
Synonyms: atriodigital dysplasia; Atrio-Digital Syndrome; Cardiac-Limb Syndrome; Cervico-Oculo-Acoustic Syndrome; CervicoOculoAcoustic Syndrome; Heart-hand syndrome
Parent terms: is a autosomal dominant disease; is a congenital heart disease; is a atrial heart septal defect; is a syndrome; is a Congenital Upper Extremity Deformities; is a Multiple Abnormalities; is a Lower Extremity Deformities, Congenital
Evidence codes: IAGP association of genotype and phenotype; IEA electronic annotation

Associated genes (2):
- SALL4 (spalt like transcription factor 4): implicated, IAGP PMID:12843316
- TBX5 (T-box transcription factor 5): implicated, IAGP PMID:18451335; IAGP PMID:20519243; IAGP | implicated via orthology, IEA based on Tbx5 (Mmu), tbx5a (Dre)
